# circadian regulation of gene expression

Organism: Rattus norvegicus
Source: Gene Ontology annotations
Aspect: biological process
Evidence codes: IBA biological aspect of ancestor; IDA direct assay; IEA electronic annotation; IEP expression pattern; ISO sequence orthology; ISS sequence or structural similarity

Any process that modulates the frequency, rate or extent of gene expression such that an expression pattern recurs with a regularity of approximately 24 hours.

Genes annotated directly (14):
- Hnf1b (HNF1 homeobox B): involved in, IDA PMID:9545279
- Per3 (period circadian regulator 3): involved in, IBA
- Bhlhe41 (basic helix-loop-helix family, member e41): involved in, IBA; ISO
- Rbm4 (RNA binding motif protein 4): acts upstream of or within, ISO | involved in, IEA
- Cartpt (CART prepropeptide): involved in, IDA PMID:15680948
- Nrip1 (nuclear receptor interacting protein 1): involved in, IBA; ISO
- LOC134478873 (serine/threonine-protein phosphatase PP1-beta catalytic subunit-like): involved in, IBA
- Ciart (circadian associated repressor of transcription): involved in, IEA; IBA; ISO
- Clock (clock circadian regulator): involved in, IEA; ISS; IBA; ISO
- Hdac3 (histone deacetylase 3): acts upstream of or within, ISO | involved in, ISS; ISO
- Adk (adenosine kinase): involved in, IEP PMID:12675911
- Rai1 (retinoic acid induced 1): involved in, IBA; IEA; ISO
- Pasd1 (PAS domain containing repressor 1): involved in, IEA; IBA
- Nr0b2 (nuclear receptor subfamily 0, group B, member 2): involved in, ISS; IBA; IEA; ISO

Genes annotated directly: involved in, ISS; ISO (16):
- Ahr (aryl hydrocarbon receptor)
- Bmal1 (basic helix-loop-helix ARNT like 1)
- Csnk1d (casein kinase 1, delta)
- Egr1 (early growth response 1)
- Gfpt1 (glutamine fructose-6-phosphate transaminase 1)
- Huwe1 (HECT, UBA and WWE domain containing E3 ubiquitin protein ligase 1)
- Id2 (inhibitor of DNA binding 2)
- Kdm8 (lysine demethylase 8)
- Mta1 (metastasis associated 1)
- Mybbp1a (MYB binding protein 1a)
- Nampt (nicotinamide phosphoribosyltransferase)
- Ncoa2 (nuclear receptor coactivator 2)
- Ngfr (nerve growth factor receptor)
- Nr1d1 (nuclear receptor subfamily 1, group D, member 1)
- Ogt (O-linked N-acetylglucosamine (GlcNAc) transferase)
- Ppargc1a (PPARG coactivator 1 alpha)

Genes annotated directly: involved in, IEA; ISO (10):
- Bmal2 (basic helix-loop-helix ARNT like 2)
- Kdm2a (lysine demethylase 2A)
- Kdm5a (lysine demethylase 5A)
- Kmt2a (lysine methyltransferase 2A)
- Mycbp2 (MYC binding protein 2)
- Npas2 (neuronal PAS domain protein 2)
- Nudt12 (nudix hydrolase 12)
- Pml (PML nuclear body scaffold)
- Relb (RELB proto-oncogene, NF-kB subunit)
- Sirt6 (sirtuin 6)

Genes annotated directly: involved in, ISO (9):
- Crem (cAMP responsive element modulator)
- Csnk1e (casein kinase 1, epsilon)
- Hdac2 (histone deacetylase 2)
- Hnrnpu (heterogeneous nuclear ribonucleoprotein U)
- Prmt5 (protein arginine methyltransferase 5)
- Rora (RAR-related orphan receptor A)
- Rorc (RAR-related orphan receptor C)
- Sirt1 (sirtuin 1)
- Zfhx3 (zinc finger homeobox 3)

Genes annotated directly: involved in, ISS; IEA; ISO (13):
Atf4, Cavin3, Hdac1, Lgr4, Maged1, Mc3r, Noct, Ppara, Ppp1ca, Ppp1cc, Rbm4b, Top1, Usp2

Genes annotated directly: acts upstream of or within, ISO (5):
- Zpbp2 (zona pellucida binding protein 2)
- Prkg2 (protein kinase cGMP-dependent 2)
- Drd3 (dopamine receptor D3)
- Ncor1 (nuclear receptor co-repressor 1)
- Drd2 (dopamine receptor D2)

Genes annotated directly: involved in, ISS; IBA; ISO (6):
Cry1, Cry2, Per2, Ppp1cb, Bhlhe40, Per1

Identifier: GO:0032922
Parent terms: is a circadian rhythm; is a regulation of gene expression
